Organism: Mus musculus
Source: miEAA, GO Annotations indirect mature

microRNAs (36):
- mmu-let-7b-5p
- mmu-miR-1187
- mmu-miR-1195
- mmu-miR-1198-5p
- mmu-miR-141-3p
- mmu-miR-15a-5p
- mmu-miR-181a-5p
- mmu-miR-200a-3p
- mmu-miR-26a-5p
- mmu-miR-297a-5p
- mmu-miR-297b-5p
- mmu-miR-297c-5p
- mmu-miR-3073a-3p
- mmu-miR-3082-5p
- mmu-miR-3089-5p
- mmu-miR-30a-5p
- mmu-miR-30b-5p
- mmu-miR-30c-5p
- mmu-miR-30d-5p
- mmu-miR-30e-5p
- mmu-miR-340-5p
- mmu-miR-362-5p
- mmu-miR-384-5p
- mmu-miR-466a-5p
- mmu-miR-466d-5p
- mmu-miR-466e-5p
- mmu-miR-466i-5p
- mmu-miR-466k
- mmu-miR-466l-5p
- mmu-miR-466p-5p
- mmu-miR-501-5p
- mmu-miR-511-3p
- mmu-miR-654-3p
- mmu-miR-665-3p
- mmu-miR-706
- mmu-miR-804

microRNA set: carboxylic acid transmembrane transport (GO:1905039)
